Gene list: UCK2 IDG kinase ARCHS4 coexpression
Species: Homo sapiens
Database: Enrichr library ARCHS4 IDG Coexp
Set type: genes whose expression correlates most with the named gene across public RNA-seq samples
Resource: http://amp.pharm.mssm.edu/archs4

Genes (299):
FKBP4, EIF4A1P11, RCC2, DDX21, THOP1, DHX37, SHMT2, EIF4G1, PPP1R14B, IFRD2, XRCC6, PRMT1, MTHFD2, ZWINT, EEF2, ATAD3A, RFWD3, RNF187, HNRNPAB, TCOF1, AARS1, KIF11, SRM, WDR3, DHX30,
IPO5, HDAC4, LMNB2, SLC5A6, MRPL12, RSL1D1, SSRP1, PGAM1, LARP1, GTPBP4, HCFC1, NOC2L, PRPF19, EBNA1BP2, RRP1B, GNPNAT1, XPOT, CCT5, EXOSC2, TRIM28, PRMT5, FANCI, HMMR, CCT6A, MTA2,
NUP155, URB1, AEN, EIF4EBP1, TSR1, MRPS2, TPX2, SLC7A1, VDAC1, SLC1A5, WDR5, PSMD3, ARMC6, LDHB, PPM1G, PRPF8, KIF2C, CHML, AC008759.1, GANAB, PA2G4, LMNB1, SMC4, JPT2, SF3B3,
LRPPRC, PLK1, PCNA, ILF2, SLC25A10, RECQL4, KPNB1, IARS1, TKT, NOP14, CHAF1A, NSUN2, IPO4, CDT1, RUVBL1, TARS1, NCAPD2, EIF5A, PHB2, MCM4, STIP1, MKI67, CCT4, SUPT16H, SYNCRIP,
IQGAP3, GCN1, ETF1, CCT2, DEPDC1, ENO1, WDR4, HDGF, CCT7, MTHFD1L, FLAD1, HNRNPU, KIF20A, ALYREF, IRAK1, EFTUD2, SPINDOC, RPSA, NUP188, URB2, SPAG5, MSH6, H2AX, CBX3, MYBBP1A,
SLC16A1, GART, SENP3, CLUH, RP11-478C6.4, RCC1, SAPCD2, MCM5, POLD1, MTHFD1, NCAPG2, RPL4, EIF3B, ESPL1, DCPS, PPP5C, ALDH18A1, HASPIN, ILF3, HSP90AB1, INCENP, NUP205, MCM3, YARS1, HEATR1,
ORC1, PES1, RANBP1, HSPA9, GPI, YBX1, EIF3C, NCAPH, POLD2, WDR43, MCM2, RP5-850E9.3, PGAM5, ENTR1, CCNF, TRAF7, MCM6, ATP5F1AP10, MAZ, ZNF598, TICRR, LRRCC1, TRIP13, EXO1, MRTO4,
XPO5, DAZAP1, ICMT, CTPS1, POMGNT2, PSME3, NPM3, FEN1, DDX54, FOXM1, SAE1, SRPK1, SRSF1, TOMM20, UBAP2L, ZNF239, VARS1, SMPD4, CDC20, NDC1, CLPTM1L, COL25A1, STAM, CDC6, E2F1,
DHFR, NME1, IARS2, RP11-686G8.1, U2AF2, SNRNP200, HSPD1, NONO, UBE2S, CIP2A, FARSA, RAC3, PSMD2, PKM, GPATCH4, CCT8, DKC1, TUFM, SERBP1, PYCR1, RP5-1147A1.1, MCM10, MYBL2, RAD54L, TTLL12,
UNG, KIF4A, PWP2, ANAPC1, CBX2, TTF2, TOMM40, GRWD1, PTBP1, NME2, TFDP1, EIF3D, MCM7, DTL, GEMIN4, NOP2, TMPO, NCAPG, MCMBP, HNRNPL, CCT3, TIMELESS, AURKB, SMC1A, AC109829.1,
SNRPA, TRAP1, PHB1, IMPDH2, NPM1, KIFC1, PAICS, PFAS, RAN, SND1, C1QBP, PRPS1, KHSRP, NOLC1, HNRNPF, RPL7A, ATIC, AK2, HNRNPC, G3BP1, NUP153, CCNA2, CCDC86, CSE1L, AHCY,
NACC1, PHGDH, SNRPB, ACLY, CDCA2, EPRS1, PARP1, CDC25A, RBBP7, CENPO, KIF23, CDCA5, PDCD11, CAD, BOP1, PPIA, IPO7, PRKDC, DHX9, ANLN, GAPDH, RPL8, PIP5K1A, MYO19
